# HOXA6 (homeobox A6)

Organism: Homo sapiens
Source: ChIP-Atlas target genes
Method: ChIP-seq peaks within 5 kb of the transcription start site, averaged over public experiments; at most 1,000 genes are listed

Genes ranked by mean peak score (1000):
DNM2, SP1, PRICKLE3, EVI5L, ARRDC4, RAB5B, OSBP, STIP1, RFX1, EIF2AK3, SP2, MPV17L2, ANKHD1-EIF4EBP3, ANKHD1, G3BP1, TBC1D10B, MYL11, LRCH4, FBXO24, CIC, HDGFL2, TOM1L2, DRC3, TSKS, KHSRP,
AP2A1, ATP5F1B, SPAG7, SLC25A25, NAIF1, SLC25A42, KMT5C, SARNP, ORMDL2, HNRNPC, ZNF687, KAT6B, PWWP2A, HNRNPL, TDRKH, MTMR4, H2AZ2, ABHD2, RAB11B, GPR84, NLK, TOMM40, TTBK2, TRAPPC6A, BLOC1S3,
PITX3, GBF1, ZNF77, ATF7-NPFF, ATF7, PSPN, ALKBH7, KCTD7, ATG9B, ABCB8, ZBTB3, ARID4A, SPSB3, TPCN1, DRC10, LENG1, HMGCS1, YJU2, IFT27, NGDN, RNF5, AGPAT1, NCDN, KIAA0319L, GLRX5,
TP53BP1, PPP1R3F, FOXP3, GATAD2A, DCAF7, HNRNPUL1, ENSA, BMAL1, TMEM60, PHTF2, TMEM248, DOLPP1, KATNB1, KDM4B, PODNL1, PITPNM1, DCAF15, DCTN4, ZNF143, OS9, JUP, CNOT3, HBP1, TUBB4B, NDUFB3,
HYCC2, ATP5MC1, TEDC1, CRIP1, PROSER3, HSPB6, KPNB1, AK2, PDXP, TOP2A, LMAN2, AP3M2, TMEM160, CAMTA1, RECQL, GOLT1B, VCP, MVK, GOT1, CYCS, TRIP10, GPR108, ADAMTSL5, MLH1, EPM2AIP1,
NRL, DCAF11, CYTH2, ZBTB32, EPB41L1, P4HB, UBE2C, TEPSIN, NDUFAF8, PDE6D, COPS7B, YIF1A, TMEM151A, HACL1, BTD, HSPA5, ZSWIM4, TOM1, FAAP24, CEP89, MTOR, UBE3B, PGAP2, MTMR12, ZSWIM1,
LRP6, ZSWIM3, ACOT8, MTRNR2L8, TULP3, TFCP2, STAP2, MPND, LTN1, TECPR1, STT3A, HMGCR, TYK2, TMBIM6, NUMB, WDR97, MAF1, TICRR, TESK2, RPS6KA5, DGLUCY, NFATC2IP, DDX39A, COPZ1, BCAS3,
PER1, HYCC1, RPS26, PRKAR1A, GOLGB1, ACAP2, CDC23, ITGB3BP, EFCAB7, RBM15, STX5, AGFG2, PAIP2B, NEMP1, RPLP0, ZBTB5, PAF1, CCNI, ANP32E, FRYL, MAP3K3, GPR137, LIN52, ALDH6A1, TRAFD1,
HSP90B1, HNRNPA1, CBX5, NCOA2, TNRC6B, MTBP, MRPL13, ARL17B, ARL17A, ZNF408, ARHGAP1, ZSCAN22, NASP, TCERG1, CCDC61, POC5, KAT7, SWSAP1, PRRC2B, RTTN, ISY1-RAB43, ISY1, TRAF2, SKA2, PRR11,
FZD3, FBXO16, SUPT7L, SLC4A1AP, TMEM94, RAB3A, DNAJB5, RAP2A, ACTL6A, OGDH, COQ7, CSTF2T, DPP8, ANAPC5, XAB2, TNPO3, PCP2, GET3, USP16, PRMT1, JOSD1, GTPBP1, TCF3, DDX49, COPE,
KCTD9, HMBS, CDCA2, RBM27, FRMD5, CEP131, BPGM, LAMTOR4, USF3, FAM53C, CDC25C, CCT2, LAPTM4A, SMDT1, SPRYD3, ZFYVE21, XRCC3, ERAP1, MED24, RGPD2, RGPD1, BAZ1B, GOLPH3L, YWHAQ, SNRPF,
RBM42, KLHDC10, SFXN5, SHC1, KCNAB2, CKS1B, BZW2, ANKMY2, MRTFA, CHCHD6, NUDT2, KIF24, FLAD1, NEK10, SPTLC2, GRK6, SF3B5, MXD1, DNAAF3, TMEM218, CYP51A1, CENPA, CEP120, OSCP1, TFPT,
PRPF31, ITFG2, COX14, ZNF574, BCL2L1, WBP1, INO80B, TANGO2, GGCT, ARVCF, STARD3NL, PDK2, PRKACA, CFAP43, TMX2, MED19, SLC37A1, RSPH1, RFWD3, MRPL34, DDA1, SHKBP1, EHBP1, TCF19, CCHCR1,
MANF, TRIP4, TMEM217, TBC1D22B, MSMO1, PCLAF, GTF2IRD2B, PPP5D1P, CALM3, NSA2, GFM2, PNKP, NDUFS3, KBTBD4, SPOP, RAB4B, MIA, ANAPC15, CANX, TRMO, CALM2, GLCCI1, PNPO, LOC101927572, ALKBH6,
MTFR2, CREB3L2, MVD, KDM4A, WBP1L, MORN4, PANK2, KIF1B, GOLGA3, UBB, VPS52, RPS18, B3GALT4, ATP5IF1, THAP10, LRRC49, FBXO22, RAB40C, PMF1-BGLAP, PMF1, UBP1, MAN2C1, PIH1D2, NKAPD1, SYVN1,
CNNM2, CCDC97, PEF1, CNOT1, LOC100421372, HSPA14, CDNF, MYBPC2, CASC3, SSBP1, PPP2R5A, ATG101, ZNF564, SETD5, RFX5, RAB8A, CCDC77, UVRAG, RGMB, ZBTB20, SENP1, PFKM, RPL18A, MLEC, PABPN1,
APOC1, VPS35, MSANTD4, AP3S2, ARFGEF2, INCENP, GTPBP3, DCUN1D4, ANO8, SOD2, CFAP20, ACAT2, METTL13, ANP32A, KANSL2, AGPAT5, ALKBH3, TTLL5, ERG28, MTRFR, PPIA, BSDC1, ARHGAP19, PCGF2, RBM48,
PEX1, NMT1, DCAKD, ZNF200, SFPQ, PDIA4, KDM5A, STRAP, SIRT2, NFKBIB, NUP155, PSMD3, DUS3L, TNFAIP8, ASF1B, ZNF335, FAR1, CYB5A, WDCP, C2orf42, TMEM53, TMEM38A, SMIM7, B2M, ARMH1,
DAZAP2, MXI1, ING4, CHCHD2, PHPT1, MAMDC4, CEP41, HNRNPA0, EIF5, PRR14, NOP16, KMT2E, HIGD2A, SPAAR, GID4, ATPAF2, IMP3, SLC2A8, PRPF40A, ARL6IP6, RBBP5, MTRNR2L2, MSH3, LMTK2, DHFR,
PAN2, KMT2D, IL23A, UBE2I, PMS2, PIP4P1, PAIP2, AIMP2, CCAR2, C8orf58, RFXANK, MZF1, BORCS8, HDAC4, NUCB2, SUGCT, ROGDI, MPLKIP, MOSPD3, RBM14-RBM4, RBM14, CNEP1R1, TSACC, CCT3, SNX15,
PSMB8, PRADC1, CCT7, MRPS31, TOP2B, OTUB2, ZNF774, SPATA2, HOMEZ, SULT1A4, SULT1A3, SLX1B, SLX1A, BOLA2B, BOLA2, ZNF654, CGGBP1, PPOX, SPATA24, RPN2, MROH8, HEMK1, C3orf18, ZNF561, UBE2B,
CDKL3, SNRNP25, POLR3K, KGD4, NOL12, KPTN, ZNF775, AURKAIP1, TMEM87A, SREBF2, GANC, ZNF555, MXD4, SLC26A2, VAMP1, PGD, JUN, FBH1, ANKRD16, FDPS, LMBR1L, HAGH, FAHD1, EDC3, LZTFL1,
TRUB2, MACO1, KAT5, COQ4, EXD1, CHP1, PCF11, MON1B, IP6K1, IARS1, CHLSN, CCDC28A, ZBTB9, RBM28, ENDOV, CFAP298-TCP10L, CFAP298, INO80, ZWILCH, RPL4, PC, MRPL4, SIRT6, NUP107, ANKRD24,
SLC33A1, GNA12, CCDC59, SNRPA, OXSR1, HPS5, GTF2H1, ACTMAP, EIF4A1, THG1L, PTBP1, LRRC45, CENPX, QTRT2, CCDC191, PPM1B, NME1-NME2, NME1, TMEM242, UNG, SRGAP2, RUMY1, COQ8A, ALKBH2, ISOC2,
ZNF473, VRK3, STK40, CABIN1, SIN3A, NUDCD3, AJUBA, FAM168A, MATCAP1, TTC16, SPRING1, RNFT2, PTRH1, PSMD4, HSPBP1, BRSK1, HNRNPAB, DCXR, CACYBP, SPAG8, HINT2, DDX50, BOLA2-SMG1P6, SLC24A1, PLPBP,
INTS14, ZMPSTE24, MRPL48, CDKN3, BTN2A2, NARF, FARSA, CALR, USPL1, TLE4, HMGB1, FUS, NF2, MYL12A, MORF4L2, CBLB, UBC, STPG1, NIPAL3, ADPRHL1, CLPTM1, CREBRF, WHR1, DXO, RNF13,
FASTKD4, POC1B-GALNT4, GALNT4, LARP1, DPAGT1, C2CD2L, SCAMP2, RAD51AP1, PPIP5K2, POLR3B, GIN1, FERRY3, SNRPD3, GUCD1, VIPAS39, AHSA1, IQCH, AAGAB, CYLD, EIF3L, EIF1AD, CHPF2, BANF1, ANKRD54, ABCF2,
KIAA1958, HSDL2-AS1, SREK1IP1, SLC25A53, GATAD2B, DSTYK, CWC27, TTC9C, NFE2L1, HSPH1, HNRNPUL2, USP30, NDUFA2, MPHOSPH8, MIEF2, IK, FLII, LOC102724652, CRYAA, PLEKHA8, FAM156A, FAM117A, SZT2, MED8, WHAMM,
SLC43A2, GTF3C5, FSD2, FDFT1, CLTC, RHPN1, SLC35B1, WDR83OS, WDR83, MAN2B1, EIF3B, TSFM, SLC46A3, FAM185A, TFDP1, LSM5, CETN3, AVL9, WASHC4, SIRT4, NFKBIL1, DDX39B, ATP6V1G2, STMN3, RTEL1,
OPA3, ZSCAN32, ZNF174, SIVA1, CENPN, PPIL3, NIF3L1, GABPB1, BLOC1S2, ING1, RTN4, NUFIP2, RUVBL2, GYS1, ETFBKMT, CCNG2, STAT6, ZDHHC5, TMEM161A, RND1, HYAL2, ETF1, STARD7, CCNB2, BBS12,
IFT70A, HSP90AB1, CENPF, ZNF165, MYL12B, WARS2, NDUFS8, CEP152, BLOC1S6, MRPS30, CENPM, ATP6V0A2, PDXDC1, UROS, PPP2R5B, BCCIP, BUB3, TXN2, TECR, SARS2, PGP, MRPS12, DNAJB1, BRICD5, ALDH4A1,
GUK1, AP1G1, RNF34, CALU, PIN1, NR1H2, OTUD5, GTF2IRD2, GTPBP10, BTN3A1, SPC25, PIK3R3, SEL1L, RPA2, PPFIA3, LIN7B, EIF4G2, C19orf73, SND1, PRKCI, CNPY3, UGP2, RPS19, NADSYN1, DHCR7,
UBAP2, TCTN3, CFDP1, CCNB1, SH3GL1, PEAK1, HMG20A, CHAF1A, TNKS, ZNF394, ZKSCAN5, ZFAND2A, DHDDS, SMIM15, DDOST, ZNF672, TRMU, SEC23B, POLG, NUDC, MYH10, METTL1, EEF1AKMT3, CYP27B1, TMEM45A,
POP5, MICU2, CZIB, VEZT, STX4, PNPLA8, MLF2, HEXIM2, FGD6, POLD2, IVD, STIL, RNF44, RMI1, HNRNPK, CDHR2, BMS1, SRSF7, RBM8A, PSD, NSDHL, FBXL15, CETN2, RIC8B, NCAPD2,
MRPL51, ILF2, AKAP8, RSL24D1, RNF181, BBX, AHCYL2, UBALD2, TRAPPC9, SLC35A5, GSK3B, ATG3, VPS13B, USHBP1, TMEM168, RTN4IP1, QRSL1, BABAM1, PPIL2, KCTD2, DOHH, ATP5PD, ZRANB3, SCAI, R3HDM1,
ORC4, MBD5, LSG1, DIABLO, SKIC2, NME7, NELFE, BORCS7, BLZF1, TSPAN31, SLC25A28, LCN12, FBXW5, CDK5RAP1, C8G, AKR1E2, AGAP2, BTN3A2, INPP5B, RACGAP1, HINFP, TXNIP, ZCWPW1, MYH9, MRPS35,
MEPCE, ETV5, WDTC1, SLC25A6, SRFBP1, PACSIN2, MRPL44, FRAT2, ZNF691, SMG7, GLO1, COPS4, C1orf21, UBE2S, RBX1, LENG8, ATG9A, ANKZF1, CTDP1, ATXN7L2, JPT1, CHAC1, PRPF3, CDIPT, TCP1,
PSENEN, MRPL18, LIN37, FYN, MRPS33, CALR3, C19orf44, PCNX3, MIIP, MAP3K11, SSBP2, MAP4, TBC1D32, PHB1, PCNA, WDPCP, TRMT10A, MTTP, MORN2, MDH1, GRPEL2, DPP3, DHX57, CAND1, BDP1,
DNAI3, WDR89, TBC1D19, SPC24, SEC22B, CYB5B, MEAK7, WDR25, WASF2, WARS1, PICK1, PPP2R1A, OGFOD2, MTIF2, FDXACB1, CFAP68, ARL6IP4, SF3B6, FAM228B, WDR36, TIMM9, KIAA0586, WDR81, OXNAD1, MRPL21,
MCM7, LAP3, INAFM2, IGHMBP2, DPH3, AP4M1, UMAD1, STK11IP, EHD4, CHCHD3, SKIC8, TMEM222, TBCCD1, PLD6, OGFOD1, NUDT21, DNAJB11, DMAP1, CCDC146, RPL29, ICE2, GALK2, COPS2, ZNF384, MNS1
